Organism: Sus scrofa
Source: Gene Ontology annotations
Aspect: cellular component
Evidence codes: IBA biological aspect of ancestor; IEA electronic annotation; ISS sequence or structural similarity

Genes annotated directly (5):
- ATP2B1 (ATPase plasma membrane Ca2+ transporting 1): located in, ISS
- EZR (ezrin): colocalizes with, IEA
- LAT (linker for activation of T cells): is active in, IBA
- PRKAR1A (protein kinase cAMP-dependent type I regulatory subunit alpha): colocalizes with, IEA
- SCIMP (SLP adaptor and CSK interacting membrane protein): is active in, IBA | located in, IEA

Genes annotated directly: located in, IEA (23):
ALCAM, CALHM6, CARD11, CD28, CD37, CD3E, CD53, CD6, CD81, CORO1A, DUSP3, FYB2, HAVCR2, ICAM1, ITGAL, LCK, MYH9, PRKCQ, PTPRJ, RHOH, SCRIB, SKAP1, STOML2

Genes annotated directly: is active in, IEA (4):
- PRF1 (perforin 1)
- STX11 (syntaxin 11)
- STXBP2 (syntaxin binding protein 2)
- VAMP8 (vesicle associated membrane protein 8)

GO term: immunological synapse
An area of close contact between a lymphocyte (T-, B-, or natural killer cell) and a target cell formed through the clustering of particular signaling and adhesion molecules and their associated membrane rafts on both the lymphocyte and the target cell and facilitating activation of the lymphocyte, transfer of membrane from the target cell to the lymphocyte, and in some situations killing of the target cell through release of secretory granules and/or death-pathway ligand-receptor interaction.
Identifier: GO:0001772
Synonyms: supramolecular activation cluster
Parent terms: is a cellular anatomical structure; part of plasma membrane
